PRPF4 (pre-mRNA splicing tri-snRNP complex factor PRPF4)
Homo sapiens, ChIP-Atlas target genes

Method: ChIP-seq peaks within 1 kb of the transcription start site, averaged over public experiments; at most 1,000 genes are listed

Genes ranked by mean peak score (1000):
H2BC12, H2AC12, TXNL1, H2BC11, H2AC11, ZFAND6, H4C11, H4C12, RAD23B, H2BC17, H2AC17, RCOR3, PRDX1, H2AC21, H2BC21, H2AC20, EEF1A1, GLUL, H1-4, H3C2, SRSF6, BRWD1, BRD2, H3C4, H2BC7,
H2AC7, EIF1, TESMIN, FUS, ACTB, MTRNR2L2, MTRNR2L8, HERPUD1, SRSF2, MFSD11, FAM53C, CDC25C, ATF4, SRSF7, OGA, UBC, H4C15, H4C14, H1-2, H2AX, H3-3B, MDM4, ADARB1, UBE2S, NXF1,
HNRNPA2B1, H2AC19, H2AC18, MAT2A, OAZ1, NAA38, CHD3, H3C15, H3C14, UBR5, MEMO1, DDX3X, PPIA, MTHFD2, SCAF8, RPS12, H2AC4, MORF4L1, ZBTB40, DDX5, MTA3, PALS1, DDX19B, AARS1, RPSA,
H2BC8, H2AC8, HSP90AB1, C19orf48P, HSPA1B, RPLP0, H2BC15, H2AC15, RPS2, H3C13, H2BC18, MARCHF7, HNRNPA3, FOSL1, CIRBP, HSPA5, FBXL20, CALR, HBP1, NDUFS7, PLEKHG2, NPM1, NABP1, HNRNPH1, RPL3,
MTRNR2L9, CIC, MCL1, SESN2, GTF2IRD2B, RNF213, TUBB4B, MPC2, DCAF6, NCOA7, HSP90AA1, TRA2B, RMI1, HNRNPK, ATF3, TUBA1B, EIF4B, RPLP1, SRSF10, RPS20, P4HA1, IER5, SCARB1, FTL, EGR1,
H2BC4, H2AC6, RRM2, ANGEL1, GTF2IRD2, EIF4A1, TRMT2A, RANBP1, RPS3, E2F3, NUCKS1, ZBTB2, DDIT4, HNRNPAB, ZC3H11A, CBX3, UBXN8, HOXA4, H2BC13, H2AC13, HSPA9, H2BC26, H2AC25, DNAJA1, APTX,
CTNNB1, SKP1, CYCS, DUSP1, CCNL1, JUNB, TOB1, PGS1, H2BC14, H2AC14, CSKMT, C11orf98, ASNS, RPS23, ATP6AP1L, TFRC, JPT1, FTH1, MADD, TRIB3, NUP214, PAFAH1B2, NASP, RHEB, TAF1D,
BKGD, CHAC1, CDK12, DR1, FOS, MATR3, MAPK1IP1L, ENO1, PIP4P2, NRF1, UBE2L3, CALM2, GARS1, TOP3B, SALL2, ARL6IP1, HMGA1, EIF4A2, VARS2, TUBA1C, CSRNP2, SRRM2, STMP1, SLC3A2, EIF3J,
RPL13, NFYC, C12orf57, POLR2J3, UBE2D3, PRAME, NUCLEOLIN, MYLIP, CEBPB, RPL12, LRSAM1, KPNA2, H4C5, PRR14, RPS16, PPT2, MRPL40, HIRA, TAF15, SERTAD3, METTL9, LTA4H, H2AC16, PTMA, MRPS14,
DDX21, SETD5, KLF6, SFPQ, YTHDF2, KMT2E, SLC16A1, GTPBP4, HMGN2, ODC1, PBLD, HNRNPH3, RPL10A, RCC1, NFE2L2, LDHA, TBL3, MCOLN1, GATAD2B, SLC1A5, GTF2A1, BCLAF1, H3-7, PABPC1, ZNF143,
PRRT1, LZTR1, FSCN1, RPS8, CSDE1, BZW2, ANKMY2, SOD1, PPP4R2, BRD3OS, SACK1D, BAG3, FAM222A, ZNF76, CFL1, BAIAP2, BCR, ZBTB4, SLC20A1, TMSB4X, PRKAG1, PCBP1, ATXN2L, SUB1, ENOSF1,
PHF13, ZNF740, CSAD, XPOT, PEX5, KDM3B, PCK2, NRL, HNRNPDL, ENOPH1, H4C3, SLC38A2, MED15, TEAD2, RPS3A, WDR4, RPL5, PCBP2, DGCR8, EIF5A, DDX59, OR1F1, P3H4, EHD1, CKS2,
RPL23A, LARS2, AFF1, WASL, ATF1, SLC39A10, TBL1XR1, ARL15, CD55, TMEM60, PHTF2, GAPDH, POLR2A, RPL36, H2AZ1, FHL2, RPL35, RBM17, ARPC5L, AP5B1, SRSF3, LRCH4, FBXO24, EEF2, CSE1L,
MRPS18B, VCL, PRRC2B, RFC1, NOC4L, DDX51, TSEN15, FASTKD4, CITED2, SRSF5, STMN1, FKBP10, TMEM267, NUFIP2, RNF11, LRPPRC, RPA2, HNRNPD, GTF2H2, RPLP2, GORASP2, ACTR3, PPP1R15B, YWHAG, YBX1,
DMTF1, TUBB2A, NBEAL2, RAB32, RPL13A, RFWD3, AMD1, PEX3, NFAT5, ADAT2, TAF9, RAD17, AK6, PSMG2, UAP1, H4C9, HSPA8, GADD45A, TMPO, SPDYC, GTF2H2C, MYL12A, HEXIM1, MCM7, AP4M1,
CANX, RPL18A, HMGB2, MTRFR, CDK9, E2F8, HNRNPR, SIRT4, SF1, EIF4G2, FBXO31, AKIRIN1, BCL2L13, RPS5, ORC2, H3C10, H1-10, COMT, SNAP29, PI4KA, SNX1, RSAD1, ZCWPW1, MEPCE, SRSF1,
RPS15A, PPIF, EIF2D, CDK11A, SREK1, SDCBP, TRIM28, MXD1, RPL8, ADGRL1, GHITM, DNAJB1, CTSC, ILF3, TNFSF9, RPL15, NKIRAS1, LSM8, EIF5, TIGD5, SMG5, EEF1D, ETV4, DNAJB4, VAPA,
GTF2H2C_2, XBP1, UBR4, RHBDD3, LUC7L2, EWSR1, CEP76, WDR25, WARS1, POLR2J2, RBM38, CDK11B, MAP1LC3B, ATAD2, WDR1, STT3B, SMAD5, SPATS2, TAF4B, ERBIN, COIL, PTP4A1, RRP1, LASP1, KCNK5,
NFIC, ACBD6, CLPB, BHLHE40, SIRT6, PSMG1, ANKRD24, KAZALD1, TENT5C, CRKL, RPS13, HNRNPL, TPT1, H2BC12L, RBMXL1, KYAT3, PSAT1, SND1, SDF2L1, ETF1, DRC8, ZC3H6, NUP62, IL4I1, ATF5,
UBE2F, EIF2S2, TRIM25, POLR3D, H4C8, FNTA, SERPINB9, RPL17-C18orf32, RPL17, ID1, VEGFA, VDAC2, IPO7, BAG6, PPP1R14B, ID2, ICE2, USP42, AHCTF1, IARS1, NRDC, IMMT, GTF2I, TP53BP2, HIC2,
YARS1, TPI1, TOB2, S100PBP, CALM1, DNAJB12, ZNF274, PPP1CC, TMEM41A, RAB12, POLR2J, RTN4, HEXIM2, THAP7, CREM, PHF19, YWHAZ, MTF2, SAR1B, RPL38, DCLRE1B, AP4B1, THUMPD3, STYXL1, ANO10,
ABHD5, SLC35E2B, IQSEC3, DHX9, DHRS13, FBXO5, EIF4E, TMEM68, TGS1, FAM3C, TYMSOS, TYMS, LONP1, CATSPERD, SPHK2, RPL18, PUM2, LANCL2, H4C1, UCHL5, DYNLT2, TARDBP, RO60, ERMARD, ANP32B,
VMAC, NDUFA11, MRTO4, EMC1, RMND1, DCPH1, CCDC50, SLC35E2A, RPL14, PHF21A, RBM12, H3-3A, CPNE1, IFRD1, TBC1D22A, NUTF2, CENPT, SMC1A, RIBC1, HMGN4, TMEM106B, NOTCH2NLC, TRIAP1, MORC3, PCF11,
ZCCHC7, PTPN9, UBA52, NUP153, SSU72, UIMC1, CZIB, RPL32, TRAF7, MKNK2, SH2B3, HNRNPF, SLC25A3, USP14, LRRC37A3, FBXO4, SLCO2A1, ZNF425, ZNF398, TRIM27, TPR, ODR4, SLC25A5, RPL19, VPS52,
RPS18, MKRN2, C5orf24, SUPT3H, PCIF1, DARS1, DEDD, DHX15, RCC2, CYP51A1, CRCP, NIBAN1, SLC25A6, PNP, ADK, SSNA1, AP4E1, ANAPC2, ZNF367, ZFAND5, THAP5, IGF2BP3, DNAJB9, CASP2, ASH2L,
SENP1, PFKM, GART, ESYT2, BAZ1B, RPL28, FMC1-LUC7L2, FMC1, HINT1, CARS1, ZNF124, MARS1, ARHGAP9, SNRNP70, RNPS1, KDM3A, JADE1, PSMD5, PAIP2, RGPD2, RGPD1, FUCA2, POLG, PMAIP1, MED23,
F2RL3, CABLES2, NACC1, LRRC59, CAPRIN1, FLOT1, SFT2D3, SERBP1, NMNAT1, MTRNR2L1, LZIC, HSP90B1, SRCAP, LOC730183, UBE2G1, KATNA1, RFX3, MAPK1, HCFC1, NCOA3, ATP5F1B, DDX50, ZNF106, POLDIP3, LSM14A,
SLC25A1, PRELID2, USP47, TFPT, PRPF31, MRPL48, RPL11, RPS14, GDI2, CAMTA1, ZNF621, SNRPD1, REPS1, ING1, DEK, SNRPG, EIF1B, CCAR2, HDAC4, H3C7, PRPF40A, ARL6IP6, AZIN1, ALDOA, MICOS10-NBL1,
MICOS10, CDT1, NOTCH2NLA, CLCC1, TRIM24, TNPO1, DRAP1, COMMD1, CCT4, C11orf68, MAN2C1, MAN1A2, SREBF1, GLS, RPL10, KMT2C, ZNF24, SRSF11, RPS28, NDUFA7, GMPS, IBA57, UBAP2, RAB5A, LSR,
EFHB, ASPSCR1, TUBB, RHBDD1, IMPDH2, GOLPH3, ABTB2, FAM133B, GTF2H3, EIF2B1, ZNF655, CNBP, ZCWPW2, AZI2, RPL22, BCAT1, SEPTIN2, HDLBP, CNP, TMSB10, MYC, THRAP3, HAPSTR1, BAZ2B, ARHGAP35,
KIF3B, STX16, ATP2A2, PNRC2, PHF3, HMGCS1, FGFR4, EIF3E, CD164, PSMD3, PRRC2A, CCDC71L, BTG3, PAN3, NBN, TXLNA, SDHAF2, HTRA2, CPSF7, ZNF787, PPP6R3, ZNF460, WDR43, NANS, GGNBP2,
ARID1A, PIGW, MYO19, NGLY1, ITGAV, GCN1, CDC42, SAV1, SARAF, NQO1, CCPG1, PIERCE2, RPS10-NUDT3, RPS10, PPIL2, HNRNPU, PSMD12, CLTC, KIF21A, CSRNP1, TEX22, GNAI2, ZNF786, BICD2, BCORL1,
ZFP1, SLC7A1, SINHCAF, STARD7, LMNB1, DCAF10, BRAF, RAD23A, RAC1, SERP1, HYOU1, EIF2A, DDX39A, ZKSCAN2, SNAPC5, MIF4GD, HOXB9, CCNI, SEPHS2, CENPC, AK2, SMARCC1, CCT2, BACH1, PRMT1,
FAM8A1, DDX17, ABCC6, TRNT1, TBPL1, DYRK1A, NUP133, NOTCH2, RBM3, HSPB1, PDIA3, SPATC1L, SOD2, ANXA2, POLE2, EZH2, DYNLL2, CREBZF, LATS1, HSPA1L, HSPA1A, SEPSECS, HCFC2, GLT8D2, CCN1,
ZNF3, EIF4A3, BNIP2, LRRC61, GMEB2, ACTR3C, ACTR3B, LRIF1, GTF2B, HMGB1, RBM25, ZC3H4, NADK2, GABPA, ATP5PF, CLIC4, ANKRD17, TCF12, INPPL1, DGAT1, CXCL2, ATP5MC3, WTAP, PHF23, RBBP6,
CDK4, SBNO1, PSMA5, EIF4G1, ZNF518A, IER5L, CAMLG, ZC3H15, XPO1, SLC25A4, DNAJC9, UBA2, RPL27A, ZNF121, JUND, FAM168A, ELK4, CTCF, TNFRSF10B, RPL27, RBM15, IPO11, FAM76B, CEP57, TSLIG1,
SNAI1, RBBP4, OTUD4, MTHFD1L, TMEM39B, NOP58, TOMM6, H1-5, ATL2, ZNF524, ZBTB7B, FIZ1, MTHFS, DNMT1, ZNF644, PABPN1, MRPL39, RUNX1, NGDN, YPEL3, STIP1, SLC2A1, UNKL, POR, INO80,
BCAP29, PABPC4, MRPL20, MND1, WDR74, HLCS, ZNF487, TM2D3, DUSP28, ANKMY1, PSMD7, G3BP1, TADA3, SNX5, PRPF19, MGME1, ARPC4-TTLL3, ARPC4, KMT5A, CREG1, BPTF, ZNF181, SLC39A7, RXRB, LUC7L3,
LIG3, DIAPH1, SGK1, SDE2, GSK3B, VOPP1, ZNF589, MAPRE1, PRDM15, SEC63, PIK3R3, PDIA4, ECI1, SMG9, TCERG1, SECISBP2, NUP210, GRB7, EZR, DIPK2A, SP3, ADRA2C, SLC25A36, RFX5, C2orf42,
TAF4, ING5, OCIAD1, USPL1, PUM1, GLO1, TSEN54, DPY19L3, CASKIN2, BPHL, SLBP, SRD5A1, SERPINB1, RSPH3, RPL21, EIF3M, CDK1, ASF1B, ANK1, AKAP10, ZNF596, INTS6, TLCD1, SLC30A2, ACVR2B
